# DNA repair complex

Organism: Drosophila melanogaster
Source: Gene Ontology annotations
Aspect: cellular component
Evidence codes: IBA biological aspect of ancestor; IDA direct assay

A protein complex involved in DNA repair processes including direct reversal, base excision repair, nucleotide excision repair, photoreactivation, bypass, double-strand break repair pathway, and mismatch repair pathway.

Genes annotated directly (3):
- Irbp18 (Inverted repeat binding protein 18 kDa): part of, IDA PMID:27799520
- Xrp1 (Xrp1): part of, IDA PMID:27799520
- FANCI (Fanconi anemia complementation group I): part of, IBA

Further genes annotated to more specific terms (2):
CG3448 DNAlig4

Identifier: GO:1990391
Synonyms: DNA damage repair complex
Parent terms: is a catalytic complex
Child terms with annotated genes: nonhomologous end joining complex (2)
